# Fibromatosis juvenile hyaline

Organism: Homo sapiens
Source: Enrichr library Rare Diseases AutoRIF Gene Lists
Set type: genes associated with a disease
Resource: https://amp.pharm.mssm.edu/geneshot/

Genes (32):
PLA2G6, EIF2B5, ANG, APC, LRP6, GFAP, ACE, FGG, COL6A1, ITCH, PCNA, CAST, CCN6, ANTXR1, PIP, MSC, CD68, MAL, KIT, CPD, CD44, C3, C6, LGALS3BP, CA2,
NPAT, HAS2, ACR, SRI, TYR, MYOD1, ANTXR2
